HMX2 (H6 family homeobox 2)
Homo sapiens, DoRothEA, low-confidence levels D and E

Confidence scale: A (highest, curated) to E (lowest, predicted from motifs or co-expression)

Confidence E, positive mode of regulation (426):
TP63, HSD11B1, TEX30, STK39, GLB1L3, RIPPLY2, SNTG1, DNAH5, PTCH1, NUFIP2, XCL1, ADIPOQ, FCGR3B, TLE4, ATP11B, RNF17, OR7E24, TMEM244, SPINK9, CRB3, COMP, ZC3H12D, TAOK1, FABP2, PRSS58,
MARK3, ANXA10, PMVK, MARCKS, KIF26A, SEZ6L2, RANBP3L, CDIN1, FREM1, TNRC6B, RAX2, MFSD12, HNRNPU, CTPS2, PAK3, WDFY3, LMO2, MGLL, KMT2A, CDC25B, ADH1A, CDKAL1, PCYT1B, OR6C68, SLC25A37,
RTN4, TMEM62, TNKS, NEDD4L, MFSD11, CABCOCO1, ABCG8, DPH1, PCDH17, SERPINB9, C4orf17, SCARA5, BEST3, DPAGT1, TEX14, FBXL13, U2AF1, LINC03041, TNFSF15, COQ8B, ZSWIM2, ANKS6, FAM193B, MCMDC2, SERPINI2,
ERCC5, BDH1, SLC30A5, PPFIBP2, SAA2-SAA4, KRTAP2-3, TNFRSF19, FAM53B, PLCZ1, TBC1D1, NEK9, ZNF558, PPM1J, NBPF20, OPN1MW, CCDC146, GPATCH2, MTHFSD, TMC1, USP30, IL11RA, GALNT15, CD302, SAMD11, S100PBP,
ENPP2, OR10H3, TEK, ANKRD44, ELMO2, HEATR6, TRDMT1, FUT4, CER1, PPP4R3B, CYP2B6, SORBS2, STUM, KBTBD7, DNAH11, ALDOA, TRIQK, EXOSC9, ATP13A3, TMCO4, CWH43, TTC14, LMBRD2, IL23R, MSRA,
PTGFR, NHLRC3, TLK2, ACSM1, TRIM22, SHKBP1, CSPP1, RASSF3, TESK2, DCAF4L1, IFT57, OR11G2, FPR3, ZNF844, PSME4, SRI, SP5, ERBB3, SPATA20, STT3A, COL27A1, LPAR1, CYBB, ASCL3, ACTR8,
MYO18A, ERG, KCNN1, TOMM34, DCX, RMND1, PPDPFL, C5orf58, SCFD1, TLR8, ANKRD13C-DT, TENM2, RIMS2, C8orf34, SCN5A, TMEM107, MACC1, PRKCH, TMEM92, CFAP69, ZNF354A, WDR13, CSN3, ZNF75A, MTIF3,
PROSER1, SZRD1, LETMD1, ABI2, FAR2, DIAPH3, CDR2L, NAV3, H4C12, KRT84, NBPF9, IFNAR1, RAPGEF2, CFAP299, ADD1, CPQ, MARF1, SRSF3, GREB1L, ZNF235, SNCA, FAM53C, UBAP2, ALK, CHD6,
LNX1, LSM4, PRR32, GRIP1, ZFP37, SLC25A19, FOXP1, AMPH, AKR1C3, CSNK1G3, PIWIL4, OR10T2, NPHP4, KLHL23, ZNF662, SLC6A2, UBTF, FBXO7, MEI1, KDELR2, PRAMEF13, ERMARD, SLC30A4, SAMD14, TINAG,
RNF122, CNOT3, FCGR3A, TMEM14A, CAAP1, CYLC1, KCNA3, FAM135A, MASP1, TIMD4, XG, RAB39B, TCEAL8, ZNF227, ANKIB1, ANKRD46, WDR11, BAAT, SYNE2, ETF1, NEB, SPATA7, NCOA7, NRCAM, CD320,
CACNA1C, MRPL27, SCN2A, MIA2, KTI12, ZC3H12C, LHX9, TEP1, UBE2E1, PRPSAP2, CSF1R, STX2, GPR156, SAA2, ANK3, MYLK4, IPCEF1, KLRC3, TSHZ1, ZMYM2, TRIM10, HDAC9, ABCC4, ELF3, COPS5,
NBAS, ADAMTS9, ZNF644, TMTC1, LCE2D, FRMD1, TTC17, SERINC5, NBPF11, GIGYF2, CKAP2, TLN2, CNR1, CRAMP1, TMEM132B, LPAR3, KLHL2, UTY, SASH1, DMD, PSMF1, ZHX3, DHRS7, MAP3K7CL, UNC5D,
ANAPC5, PRR30, GPCPD1, CDH18, PDS5A, BCDIN3D, USHBP1, GAPVD1, NABP1, KDR, NHLRC2, BRD9, SART3, NFKBIE, ADAMTS20, TCF23, BNIPL, ENTREP2, ELL2, KIF4B, RABIF, ESR1, OR10C1, PPP6R2, KRTAP1-3,
OR1Q1, LYPD8, SEPHS1, HMCN1, TNIP3, OR6C3, SOAT1, DENND5B, ANKZF1, TUSC3, ARL8B, ANGPT1, KDM5A, YY1AP1, HDAC8, PCED1B, EIF3B, ZNF100, IVNS1ABP, KIAA0319, KIF20B, GBE1, DECR1, RGS3, KLRC2,
GPR18, STIP1, CNGA1, SCGN, XPNPEP3, FKBP1B, DNAJB7, MGAM, TLL1, CDS2, SDAD1, CDKL1, GPM6A, RABGGTB, RPS4Y1, IDS, ANKRD13C, SRPRB, DKK2, ST6GAL2, RABGAP1L, FCER1A, LSM12, A2M, ZBTB9,
ATP9B, HPR, DDX52, GABRA1, TRIM50, FER, XCL2, FCRL6, LRRCC1, RBAK, DAGLB, KLRF1, UGT1A1, CNTRL, TTLL5, ZNF592, THOC2, RBM33, INPP4B, EIF2AK4, PDIA3, KCTD1, NUAK2, SMIM29, CYRIA,
VAMP4, SHOC2, NAALADL2, NT5C1B-RDH14, CCDC150, MSANTD3, MACF1, ABCA10, PRR9, CPS1, CEP350, SMAD7, CLASP1, SYCP1, ZNF19, DEFB116, FGF7, IMMT, NFAT5, PAQR8, ISCU, TANC1, SPATA12, PSMG1, MAGEE1,
PCDH11Y
